Gene set: ccr5
Organism: Homo sapiens
Source: Harmonizome dataset GeneRIF Biological Term Annotations
Set type: biological term
Association: gene-biological term associations from literature-supported statements describing functions of genes
Measurement: association by literature curation
chemokine (C-C motif) receptor 5 (gene/pseudogene). This gene encodes a member of the beta chemokine receptor family, which is predicted to be a seven transmembrane protein similar to G protein-coupled receptors. This protein is expressed by T cells and macrophages, and is known to be an important co-receptor for macrophage-tropic virus, including HIV, to enter host cells. Defective alleles of this gene have been associated with the HIV infection resistance. The ligands of this receptor include monocyte chemoattractant protein 2 (MCP-2), macrophage inflammatory protein 1 alpha (MIP-1 alpha), macrophage inflammatory protein 1 beta (MIP-1 beta) and regulated on activation normal T expressed and secreted protein (RANTES). Expression of this gene was also detected in a promyeloblastic cell line, suggesting that this protein may play a role in granulocyte lineage proliferation and differentiation. This gene is located at the chemokine receptor gene cluster region. Two transcript variants encoding the same protein have been found for this gene. [provided by RefSeq, Jul 2008] (NCBI Entrez Gene Database, 1234)

Genes (89):
- CCL4 (C-C motif chemokine ligand 4)
- APP (amyloid beta precursor protein)
- IFNL3 (interferon lambda 3)
- IL4 (interleukin 4)
- IL2 (interleukin 2)
- KLF2 (KLF transcription factor 2)
- CCL2 (C-C motif chemokine ligand 2)
- CREB1 (cAMP responsive element binding protein 1)
- NUP85 (nucleoporin 85)
- CX3CR1 (C-X3-C motif chemokine receptor 1)
- SOD1 (superoxide dismutase 1)
- ACE (angiotensin I converting enzyme)
- CXCR6 (C-X-C motif chemokine receptor 6)
- CCL3 (C-C motif chemokine ligand 3)
- CCR4 (C-C motif chemokine receptor 4)
- CTNNA1 (catenin alpha 1)
- TPST2 (tyrosylprotein sulfotransferase 2)
- F2RL1 (F2R like trypsin receptor 1)
- TNFSF10 (TNF superfamily member 10)
- KRAS (KRas proto-oncogene, GTPase)
- TNF (tumor necrosis factor)
- ADIPOQ (adiponectin, C1Q and collagen domain containing)
- CCR7 (C-C motif chemokine receptor 7)
- KLRC1 (killer cell lectin like receptor C1)
- OPRD1 (opioid receptor delta 1)
- TGFB1 (transforming growth factor beta 1)
- CXCR3 (C-X-C motif chemokine receptor 3)
- PRKCZ (protein kinase C zeta)
- TPST1 (tyrosylprotein sulfotransferase 1)
- IL13 (interleukin 13)
- OPRK1 (opioid receptor kappa 1)
- TLR7 (toll like receptor 7)
- CCR3 (C-C motif chemokine receptor 3)
- AKT1 (AKT serine/threonine kinase 1)
- CXCR1 (C-X-C motif chemokine receptor 1)
- RIGI (RNA sensor RIG-I)
- POU2F1 (POU class 2 homeobox 1)
- CCR5 (C-C motif chemokine receptor 5)
- CTLA4 (cytotoxic T-lymphocyte associated protein 4)
- CMKLR2 (chemerin chemokine-like receptor 2)
- CCR2 (C-C motif chemokine receptor 2)
- TLR2 (toll like receptor 2)
- CXCR4 (C-X-C motif chemokine receptor 4)
- CCR1 (C-C motif chemokine receptor 1)
- CCL5 (C-C motif chemokine ligand 5)
- CLK1 (CDC like kinase 1)
- CD4 (CD4 molecule)
- HLA-B (major histocompatibility complex, class I, B)
- GPR15 (G protein-coupled receptor 15)
- GZMB (granzyme B)
- AFP (alpha fetoprotein)
- NHERF1 (NHERF family PDZ scaffold protein 1)
- APOBEC3G (apolipoprotein B mRNA editing enzyme catalytic subunit 3G)
- TLR4 (toll like receptor 4)
- BTG1 (BTG anti-proliferation factor 1)
- CASP8 (caspase 8)
- CCL3L1 (C-C motif chemokine ligand 3 like 1)
- CD274 (CD274 molecule)
- TP53 (tumor protein p53)
- RAC1 (Rac family small GTPase 1)
- CD81 (CD81 molecule)
- CXCL12 (C-X-C motif chemokine ligand 12)
- CCR6 (C-C motif chemokine receptor 6)
- POU2F2 (POU class 2 homeobox 2)
- YY1 (YY1 transcription factor)
- CLEC4M (C-type lectin domain family 4 member M)
- AGER (advanced glycosylation end-product specific receptor)
- PLCB1 (phospholipase C beta 1)
- IL1RN (interleukin 1 receptor antagonist)
- TNFAIP3 (TNF alpha induced protein 3)
- HLA-DRB1 (major histocompatibility complex, class II, DR beta 1)
- CEBPB (CCAAT enhancer binding protein beta)
- OPRM1 (opioid receptor mu 1)
- FAS (Fas cell surface death receptor)
- MAPK14 (mitogen-activated protein kinase 14)
- IFNA1 (interferon alpha 1)
- HLA-C (major histocompatibility complex, class I, C)
- IL15 (interleukin 15)
- CXCL10 (C-X-C motif chemokine ligand 10)
- DNAJC14 (DnaJ heat shock protein family (Hsp40) member C14)
- IFNG (interferon gamma)
- IFI27 (interferon alpha inducible protein 27)
- IL10 (interleukin 10)
- CXCR5 (C-X-C motif chemokine receptor 5)
- HCP5 (HLA complex P5)
- F2R (coagulation factor II thrombin receptor)
- CD40 (CD40 molecule)
- PTPRC (protein tyrosine phosphatase receptor type C)
- IL7 (interleukin 7)
